microRNA set: WP2037 Prolactin Signaling Pathway
Species: Homo sapiens
Database: miEAA, miRWalk Pathways mature

microRNAs (178):
hsa-miR-15a-5p, hsa-let-7g-5p, hsa-miR-376a-3p, hsa-let-7e-5p, hsa-miR-31-3p, hsa-miR-214-3p, hsa-miR-132-5p, hsa-miR-301a-3p, hsa-miR-152-3p, hsa-miR-145-5p, hsa-miR-133a-3p, hsa-miR-148b-3p, hsa-miR-10a-5p, hsa-miR-374b-5p, hsa-miR-222-3p, hsa-miR-122-5p, hsa-miR-100-5p, hsa-miR-339-5p, hsa-miR-125b-5p, hsa-miR-26a-5p, hsa-miR-342-3p, hsa-miR-99a-5p, hsa-miR-103a-3p, hsa-miR-331-3p, hsa-miR-503-5p,
hsa-miR-337-3p, hsa-miR-19a-3p, hsa-miR-423-3p, hsa-let-7a-5p, hsa-miR-335-5p, hsa-miR-221-3p, hsa-miR-383-5p, hsa-miR-377-3p, hsa-miR-195-5p, hsa-miR-9-5p, hsa-miR-340-3p, hsa-miR-548d-3p, hsa-miR-125a-5p, hsa-miR-29c-3p, hsa-miR-96-5p, hsa-miR-744-5p, hsa-miR-183-5p, hsa-miR-375-3p, hsa-miR-93-3p, hsa-miR-193a-3p, hsa-miR-30d-5p, hsa-miR-192-5p, hsa-miR-9-3p, hsa-miR-433-3p, hsa-miR-128-3p,
hsa-miR-18a-5p, hsa-miR-489-3p, hsa-miR-137-3p, hsa-miR-1-3p, hsa-miR-34b-5p, hsa-miR-196a-5p, hsa-miR-148a-3p, hsa-miR-34b-3p, hsa-miR-362-3p, hsa-miR-199a-5p, hsa-miR-378a-3p, hsa-miR-877-5p, hsa-miR-30e-3p, hsa-miR-218-5p, hsa-miR-181a-5p, hsa-miR-185-5p, hsa-miR-320a-3p, hsa-miR-203a-3p, hsa-miR-23b-3p, hsa-miR-199a-3p, hsa-miR-139-5p, hsa-miR-19b-3p, hsa-miR-455-3p, hsa-let-7d-5p, hsa-miR-1229-3p,
hsa-miR-652-3p, hsa-miR-181d-5p, hsa-miR-155-5p, hsa-miR-7-5p, hsa-miR-92b-3p, hsa-miR-20a-5p, hsa-miR-877-3p, hsa-miR-135a-5p, hsa-miR-429, hsa-miR-30a-5p, hsa-miR-205-5p, hsa-miR-140-3p, hsa-miR-423-5p, hsa-miR-1226-3p, hsa-miR-760, hsa-miR-181b-5p, hsa-let-7b-5p, hsa-miR-126-3p, hsa-miR-1260b, hsa-miR-449c-5p, hsa-miR-142-3p, hsa-miR-326, hsa-miR-30c-1-3p, hsa-miR-146b-5p, hsa-miR-144-3p,
hsa-let-7c-5p, hsa-miR-15b-5p, hsa-miR-200c-3p, hsa-miR-17-3p, hsa-miR-3200-3p, hsa-miR-193b-3p, hsa-miR-210-3p, hsa-miR-324-5p, hsa-miR-424-5p, hsa-miR-143-3p, hsa-miR-302c-3p, hsa-miR-30b-5p, hsa-let-7c, hsa-miR-199b-5p, hsa-miR-28-5p, hsa-miR-197-3p, hsa-miR-30e-5p, hsa-miR-194-5p, hsa-miR-342-5p, hsa-miR-93-5p, hsa-miR-24-3p, hsa-miR-324-3p, hsa-miR-29b-3p, hsa-miR-425-5p, hsa-miR-497-5p,
hsa-miR-26b-5p, hsa-miR-130b-5p, hsa-miR-200a-3p, hsa-miR-34a-5p, hsa-miR-106a-5p, hsa-miR-92a-3p, hsa-miR-138-5p, hsa-miR-615-3p, hsa-miR-766-3p, hsa-miR-215-5p, hsa-miR-1307-3p, hsa-miR-559, hsa-miR-296-3p, hsa-let-7i-5p, hsa-miR-141-3p, hsa-miR-21-5p, hsa-miR-421, hsa-miR-200b-3p, hsa-miR-99b-5p, hsa-miR-320b, hsa-miR-186-5p, hsa-miR-25-3p, hsa-miR-23a-3p, hsa-miR-16-5p, hsa-miR-20b-5p,
hsa-miR-124-3p, hsa-miR-27b-3p, hsa-miR-98-5p, hsa-miR-17-5p, hsa-miR-302a-3p, hsa-miR-31-5p, hsa-miR-182-3p, hsa-miR-769-5p, hsa-miR-18a-3p, hsa-miR-106b-5p, hsa-miR-217-5p, hsa-miR-149-5p, hsa-let-7f-5p, hsa-miR-483-5p, hsa-miR-34c-5p, hsa-miR-101-3p, hsa-miR-223-3p, hsa-miR-149-3p, hsa-miR-302d-3p, hsa-miR-30c-5p, hsa-miR-484, hsa-miR-204-5p, hsa-miR-146a-5p, hsa-miR-33a-5p, hsa-miR-451a,
hsa-miR-29a-3p, hsa-miR-373-3p, hsa-miR-302b-3p
